Organism: Mus musculus
Source: Rat Genome Database disease ontology annotations
Evidence codes: IAGP association of genotype and phenotype; IMP mutant phenotype; ISO sequence orthology

Genes annotated directly (25):
- Foxc1 (forkhead box C1): ISO from CTD PMID:26752265
- Apoe (apolipoprotein E): susceptibility, ISO PMID:16110302
- Cav2 (caveolin 2): ISO from CTD PMID:20835238
- Tnf (tumor necrosis factor): susceptibility, ISO PMID:20357201
- Tap1 (transporter 1, ATP-binding cassette, sub-family B (MDR/TAP)): susceptibility, ISO PMID:15887980
- Ptgs2 (prostaglandin-endoperoxide synthase 2): ISO from CTD PMID:16330497
- Meis2 (Meis homeobox 2): susceptibility, ISO PMID:29452408
- Adrb2 (adrenergic receptor, beta 2): severity, ISO PMID:16785856
- Mthfr (methylenetetrahydrofolate reductase): susceptibility, ISO PMID:15808177
- Cdkn2b (cyclin dependent kinase inhibitor 2B): disease progression, ISO PMID:22840486
- Fndc3b (fibronectin type III domain containing 3B): ISO from CTD PMID:23291589
- Atxn2 (ataxin 2): ISO from CTD PMID:26752265
- Apoc3 (apolipoprotein C-III): ISO PMID:23860758
- Il2 (interleukin 2): ISO PMID:21834929
- Cav1 (caveolin 1, caveolae protein): ISO from CTD PMID:20835238
- Il10 (interleukin 10): ISO PMID:23788371
- Optn (optineurin): ISO PMID:11834836; ISO PMID:14627677; ISO from CTD PMID:21059646
- Gmds (GDP-mannose 4, 6-dehydratase): susceptibility, ISO PMID:25173105
- Col1a1 (collagen, type I, alpha 1): IMP PMID:15161848
- Wdr36 (WD repeat domain 36): ISO from CTD PMID:21059646
- Pon1 (paraoxonase 1): ISO PMID:16411107
- Afap1 (actin filament associated protein 1): susceptibility, ISO PMID:25173105
- Tmco1 (transmembrane and coiled-coil domains 1): ISO from CTD PMID:21532571
- Myoc (myocilin): IAGP from MouseDO; ISO from ClinVar PMID:10330365; ISO PMID:12860809; 1 more
- Txnrd2 (thioredoxin reductase 2): ISO from CTD PMID:26752265

Shown not to apply (2):
- Optn : no association, ISO PMID:16020311; ISO PMID:19096531
- Mthfr : no association, ISO PMID:17558844

Further genes annotated to more specific terms (53):
- Mmp1b (matrix metallopeptidase 1b (interstitial collagenase))
- Mmp1a (matrix metallopeptidase 1a (interstitial collagenase))
- Col6a3 (collagen, type VI, alpha 3)
- Efemp1 (epidermal growth factor-containing fibulin-like extracellular matrix protein 1)
- Hspd1 (heat shock protein 1 (chaperonin))
- Lamb2 (laminin, beta 2)
- Crp (C-reactive protein, pentraxin-related)
- Cyp1b1 (cytochrome P450, family 1, subfamily b, polypeptide 1)
- Ntm (neurotrimin)
- Card10 (caspase recruitment domain family, member 10)
- Opa1 (OPA1, mitochondrial dynamin like GTPase)
- Fastkd1 (FAST kinase domains 1)
- Slc1a3 (solute carrier family 1 (glial high affinity glutamate transporter), member 3)
- Cdkn1a (cyclin dependent kinase inhibitor 1A)
- Ogg1 (8-oxoguanine DNA-glycosylase 1)
- Slc1a1 (solute carrier family 1 (neuronal/epithelial high affinity glutamate transporter, system Xag), member 1)
- Gpnmb (glycoprotein (transmembrane) nmb)
- Edn1 (endothelin 1)
- Ddx3x (DEAD box helicase 3, X-linked)
- Eln (elastin)
- Tlr4 (toll-like receptor 4)
- Nos3 (nitric oxide synthase 3, endothelial cell)
- Ntf5 (neurotrophin 5)
- Gstt1 (glutathione S-transferase, theta 1)
- Pax6 (paired box 6)
- Loxl1 (lysyl oxidase-like 1)
- Flt1 (FMS-like tyrosine kinase 1)
- Glul (glutamate-ammonia ligase)
- Bdnf (brain derived neurotrophic factor)
- Kcnq2 (potassium voltage-gated channel, subfamily Q, member 2)
- Acvr1 (activin A receptor, type 1)
- Trp53 (transformation related protein 53)
- Mbl2 (mannose-binding lectin (protein C) 2)
- Thbs1 (thrombospondin 1)
- Adrb1 (adrenergic receptor, beta 1)
- Vldlr (very low density lipoprotein receptor)
- Nf1 (neurofibromin 1)
- Sod1 (superoxide dismutase 1, soluble)
- Ltbp2 (latent transforming growth factor beta binding protein 2)
- Kdr (kinase insert domain protein receptor)
- Tbk1 (TANK-binding kinase 1)
- Ifih1 (interferon induced with helicase C domain 1)
- Adipoq (adiponectin, C1Q and collagen domain containing)
- Adamts17 (ADAM metallopeptidase with thrombospondin type 1 motif 17)
- Frem2 (Fras1 related extracellular matrix protein 2)
- Gstm1 (glutathione S-transferase, mu 1)
- Asb10 (ankyrin repeat and SOCS box-containing 10)
- Sod2 (superoxide dismutase 2, mitochondrial)
- Esr2 (estrogen receptor 2 (beta))
- Adamts10 (ADAM metallopeptidase with thrombospondin type 1 motif 10)
- Gucy1a1 (guanylate cyclase 1, soluble, alpha 1)
- Col18a1 (collagen, type XVIII, alpha 1)
- Tyr (tyrosinase)

Disease: open-angle glaucoma
A glaucoma characterized by optic nerve damage resulting in progressive loss of visual field and increased pressure in the eye due to trabecular blockage.
Identifier: DOID:1067
Synonyms: compensated glaucoma; compensative glaucoma; glaucoma simplex; Open Angle Glaucomas; simple glaucoma; wide-angle glaucoma
Parent terms: is a glaucoma
Child terms with annotated genes: pigment dispersion syndrome (2); primary open angle glaucoma (52); hydrophthalmos (7); low tension glaucoma (15)
